TRIM9 (Homo sapiens): relations recorded in curated interaction databases

TRIM9 interacts with ACTA2 (BioGRID) [PMID 25190485]; ACTB (BioGRID) [PMID 34079125]; ACTC1 (BioGRID) [PMID 30890647]; AP3M1 (IntAct/BioGRID) [PMID 25416956]; APP (IntAct) [PMID 32814053]; ARIH1 (BioGRID) [PMID 33961781]; ATXN1 (IntAct) [PMID 32814053]; AURKA (BioGRID) [PMID 32989298]; BFSP1 (BioGRID) [PMID 33961781]; BTRC (IntAct/BioGRID/HPRD) [PMID 16189514, 25190485, 25332235, 25416956, 25900982, 26091241 and 5 more]; CEP128 (IntAct/BioGRID) [PMID 26638075]; CHFR (IntAct/BioGRID) [PMID 22493164]; CORO1A (BioGRID) [PMID 33378226]; CSNK1D (IntAct/BioGRID) [PMID 25416956]; CUL1 (BioGRID) [PMID 33961781]; CUL2 (IntAct/BioGRID) [PMID 21145461]; CUL3 (BioGRID) [PMID 35563538]; CWF19L2 (IntAct/BioGRID) [PMID 25416956, 32296183]; DCC (BioGRID) [PMID 28701345, 29911180]; DTNBP1 (BioGRID) [PMID 17043677]; DTX3L (IntAct/BioGRID) [PMID 22493164]; DUSP6 (BioGRID) [PMID 34676875]; EVL (IntAct/BioGRID) [PMID 25416956, 32296183]; EXOC1 (IntAct/BioGRID) [PMID 17043677, 31413325, 33378226]; FAM124B (IntAct/BioGRID) [PMID 32296183].
TRIM9 interacts with FAM90A1 (IntAct/BioGRID) [PMID 32296183]; FBXW11 (IntAct/BioGRID) [PMID 25190485, 25332235, 25515538, 25900982, 28514442, 33961781]; FBXW2 (BioGRID) [PMID 33961781]; FMR1 (IntAct) [PMID 31413325]; FOXK1 (BioGRID) [PMID 33378226]; GFAP (BioGRID) [PMID 33961781]; GFM2 (IntAct/BioGRID) [PMID 25416956]; GNB1 (BioGRID) [PMID 33378226]; GNB2 (BioGRID) [PMID 33378226]; GRIP1 (BioGRID) [PMID 33378226]; HIVEP2 (BioGRID) [PMID 33961781]; HSPA8 (IntAct/BioGRID) [PMID 29568061]; IMPDH2 (BioGRID) [PMID 34079125]; KIF1A (BioGRID) [PMID 33378226]; KIF1B (IntAct) [PMID 32814053]; KLHL2 (IntAct/BioGRID) [PMID 28514442, 33961781]; KRT40 (BioGRID) [PMID 33961781]; LONRF1 (IntAct/BioGRID) [PMID 22493164]; MDM2 (IntAct/BioGRID) [PMID 22493164]; MNAT1 (IntAct/BioGRID) [PMID 22493164]; MUL1 (IntAct/BioGRID) [PMID 25416956]; MYO16 (BioGRID) [PMID 33378226]; NAA40 (BioGRID) [PMID 33916271]; NCF1 (IntAct/BioGRID/HPRD) [PMID 16189514]; NFKB1 (IntAct/BioGRID) [PMID 35140242].
TRIM9 interacts with NFKBID (IntAct/BioGRID) [PMID 25416956]; NRIP1 (IntAct) [PMID 35914814]; NTAQ1 (IntAct/BioGRID) [PMID 32296183]; ODF2 (IntAct/BioGRID) [PMID 26638075]; PCGF3 (IntAct/BioGRID) [PMID 22493164]; PLEKHA4 (BioGRID) [PMID 31091453]; PLPPR4 (BioGRID) [PMID 33378226]; RELL2 (IntAct/BioGRID) [PMID 28514442, 33961781]; RNF123 (BioGRID) [PMID 29676528]; RNF166 (IntAct/BioGRID) [PMID 22493164]; RNF43 (BioGRID) [PMID 34702444]; ROR2 (IntAct/BioGRID) [PMID 35384245]; RPL4 (IntAct) [PMID 16169070]; RPL4P5 (BioGRID) [PMID 16169070]; SCAP (BioGRID) [PMID 32111832]; SEMA4C (BioGRID) [PMID 33961781]; SFN (IntAct) [PMID 36931259]; SGPL1 (IntAct/BioGRID) [PMID 28514442, 33961781]; SHANK3 (IntAct/BioGRID) [PMID 21653829]; SIPA1L1 (BioGRID) [PMID 33378226]; SLC44A5 (BioGRID) [PMID 33378226]; SNAP25 (BioGRID/HPRD) [PMID 11524423, 24778312]; SPATA24 (IntAct/BioGRID) [PMID 28514442, 33961781]; SPG21 (IntAct/BioGRID) [PMID 25416956, 32296183]; SSX2IP (IntAct/BioGRID) [PMID 26638075].
TRIM9 interacts with STX19 (IntAct/BioGRID) [PMID 26186194, 28514442, 33961781]; TARDBP (IntAct) [PMID 32814053]; TBK1 (BioGRID) [PMID 26915459]; TRAF3IP1 (IntAct) [PMID 31413325]; TRIM27 (IntAct/BioGRID) [PMID 22493164]; TRIM46 (IntAct/BioGRID) [PMID 22493164]; TRIM67 (BioGRID) [PMID 36215168]; TRIM8 (IntAct/BioGRID) [PMID 22493164]; TSSK3 (IntAct/BioGRID) [PMID 25416956]; TUBA1A (IntAct/BioGRID) [PMID 29568061]; UBE2G2 (BioGRID) [PMID 21143188]; USP2 (BioGRID) [PMID 23105109]; USP21 (BioGRID) [PMID 23105109]; UTP25 (IntAct/BioGRID) [PMID 32296183]; VASP (IntAct/BioGRID/HPRD) [PMID 16189514, 32296183, 34079125]; VCP (BioGRID) [PMID 33378226]; YWHAE (IntAct) [PMID 36931259]; ZC3H7A (BioGRID) [PMID 30995489].